iModulon: YmfT iModulon
Species: Escherichia coli K-12 MG1655
Database: iModulonDB, dataset modulome
Regulator: YmfT
Function: e14 prophage regulator activated by DNA damage
Category: DNA Damage
Method: independent component analysis of an RNA expression compendium
Expression variance explained: 0.24%

Member genes:
- intE (b1140): e14 prophage; putative integrase [Replication, recombination and repair]
- xisE (b1141): e14 prophage; putative excisionase [Function unknown]
- ymfH (b1142): e14 prophage; protein YmfH
- ymfJ (b1144): e14 prophage; protein YmfJ
- ymfT (b1146): e14 prophage; putative DNA-binding transcriptional regulator YmfT [Transcription]
- ymfL (b1147): e14 prophage; uncharacterized protein YmfL
- ymfM (b1148): e14 prophage; protein YmfM
- ymfR (b1150): IPR020297 domain-containing protein YmfR
- beeE (b1151): e14 prophage; putative protein BeeE [Function unknown]
- jayE (b1152): e14 prophage; putative protein JayE [Function unknown]
- ymfQ (b1153): e14 prophage; conserved protein YmfQ [Function unknown]
- ycfK (b1154): e14 prophage; protein StfP
- icdC (b4519): protein IcdC [Energy production and conversion]
